# Thromboxane signalling through TP receptor

Organism: Rattus norvegicus
Source: Reactome, Enrichment Map gene sets
Note: members projected from human orthologs

Genes (21):
- Aamp (angio-associated, migratory cell protein)
- Gna11 (G protein subunit alpha 11)
- Gna13 (G protein subunit alpha 13)
- Gna14 (G protein subunit alpha 14)
- Gna15 (G protein subunit alpha 15)
- Gnaq (G protein subunit alpha q)
- Gnb1 (G protein subunit beta 1)
- Gnb2 (G protein subunit beta 2)
- Gnb3 (G protein subunit beta 3)
- Gnb4 (G protein subunit beta 4)
- Gnb5 (G protein subunit beta 5)
- Gng10-ps1 (G protein subunit gamma 10, pseudogene 1)
- Gng11 (G protein subunit gamma 11)
- Gng12 (G protein subunit gamma 12)
- Gng3 (G protein subunit gamma 3)
- Gng4 (G protein subunit gamma 4)
- Gng5 (G protein subunit gamma 5)
- Gng7 (G protein subunit gamma 7)
- Gng8 (G protein subunit gamma 8)
- Gngt1 (G protein subunit gamma transducin 1)
- Tbxa2r (thromboxane A2 receptor)

Identifier: R-RNO-428930.1
